# abnormality of carboxylic acid metabolism

Organism: Homo sapiens
Source: Harmonizome dataset HPO Gene-Disease Associations
Set type: phenotype
Association: gene-phenotype associations by mapping disease genes to disease phenotypes
Measurement: association by data aggregation

An abnormality of the metabolism of a carboxylic acid. (Human Phenotype Ontology, HP_0004354)

Genes (153):
AASS, ABCB4, ABCD4, ACAD9, ACADM, ACADS, ACADVL, ACSF3, ADK, AGK, AHCY, ALDH4A1, ALDOB, AMT, ARG1, ASL, ASS1, ATP5F1E, ATP7B, ATP8B1, ATPAF2, BAAT, BCKDHA, BCKDHB, BCKDK,
BCS1L, CA5A, CAMKMT, CASR, CBS, CD320, CLCN5, COA5, COX10, COX14, COX20, COX6B1, CPS1, CPT2, CTH, CTNS, CYP27B1, D2HGDH, DBT, DECR1, DGUOK, DHTKD1, DLD, DNAJC19, EHHADH,
EPHX1, ETFA, ETFB, ETFDH, ETHE1, FAH, FARS2, FASTKD2, FBXL4, FH, FTCD, GALE, GALT, GATM, GCDH, GCH1, GCSH, GLDC, GLYCTK, GNMT, GRHPR, GUCY2D, HADH, HCFC1, HGD,
HIBCH, HMGCL, HPD, IDH2, IVD, LMBRD1, MAT1A, MCCC2, MCEE, MMAA, MMAB, MMACHC, MMADHC, MMUT, MOCS1, MOCS2, MRPL3, MTHFR, MTO1, MTR, MTRR, NAGA, NEU1, NME1, OCRL,
OTC, PAH, PC, PCBD1, PCCA, PCCB, PDHA1, PDHX, PET100, PEX1, PEX5, PLOD2, POLG, PPM1B, PREPL, PRODH, PSAT1, PTS, QDPR, RRM2B, SERAC1, SKIC3, SLC19A2, SLC1A1, SLC25A13,
SLC25A15, SLC25A20, SLC2A2, SLC34A1, SLC36A2, SLC3A1, SLC6A19, SLC6A20, SLC7A7, SLC7A9, SPINK5, SPR, SQSTM1, SUCLA2, SUCLG1, SUOX, TACO1, TAT, TCN2, TJP2, TK2, TMEM70, TNFRSF11A, TNFRSF11B, UMPS,
UROC1, VIPAS39, VPS33B

Link: http://compbio.charite.de/hpoweb/showterm?id=HP:0004354
